Organism: Homo sapiens
Source: Enrichr library Rare Diseases AutoRIF ARCHS4 Predictions
Set type: genes associated with a disease
Resource: https://amp.pharm.mssm.edu/geneshot/

Genes (200):
ABCC1, ABCD1, ACADVL, ACP2, ACSL1, AGPAT3, AMPD3, ANAPC2, ANPEP, ANXA11, APH1A, ARAP1, ARHGAP31, ARHGEF10L, ARHGEF11, ARHGEF2, BCL3, C1QA, C1QC, C1R, C1RL, C1S, C4A, CAPNS1, CAPZB,
CCR5, CD14, CD163, CD274, CD40, CD68, CD81, CEBPB, CFB, CHMP4B, CHPF2, CLCN7, CLPTM1, CREG1, CTDSP1, CTSA, CTSB, CTSD, CTSH, CTSZ, CXCL16, CYP27A1, DHX58, DNM2, DPP7,
DRAM1, EHBP1L1, EHD1, ELF4, EMILIN2, EML3, ENG, EPHX1, FBRS, FCGRT, FLII, FLVCR2, FOSL2, FTL, FURIN, GAA, GAK, GNAI2, GNS, GPR84, GRAMD1A, GRINA, GRN, H6PD, HCK,
HELZ2, HEXB, ICAM1, IFI30, IFNGR2, IGF2R, IL13RA1, INF2, ISY1-RAB43, KCNQ1, KHNYN, LAMP1, LAP3, LASP1, LGALS9, LILRB2, LILRB4, LRP1, LRP10, MAN2B1, MAPKAPK2, METRNL, MGAT1, MGAT4B, MINK1,
MMP19, MOB3C, MOGS, MVP, MYH9, MYO9B, NAGLU, NFKB1, NFKB2, NINJ1, NUCB1, OGFR, PACSIN2, PARP10, PDXK, PFKFB3, PIK3R5, PILRA, PIM3, PLAUR, PLEKHM2, PLEKHO2, PLXNB2, PLXND1, PML,
PNPLA6, POR, PPARD, PPP1R12C, PRKCD, PSAP, PXDC1, RAB20, RAB35, RAB5C, RAB7B, RAPGEF1, RASSF4, RELB, RIPK1, RNF19B, RRBP1, RXRA, SBNO2, SDF4, SEC16B, SELENOP, SEPTIN9, SIGLEC1, SIRPA,
SLC15A3, SLC38A10, SLC66A2, SLCO2B1, SNX9, SPHK1, SPSB1, SQOR, SRC, STAB1, STAT6, SUPT6H, SUSD6, TAOK2, TBC1D2B, TCIRG1, TEP1, TFE3, TGOLN2, TICAM1, TJP2, TLN1, TMBIM1, TMEM127, TMEM259,
TMEM63B, TNFAIP2, TNFRSF14, TNFRSF1A, TNFRSF1B, TNIP1, TNS3, TOM1, TPCN1, TPP1, TRAF1, TRIM25, TRIP10, TYMP, UNC93B1, UPF1, USF2, USP12, VASP, WDR1, WDR81, WDTC1, ZC3H12A, ZDHHC5, ZSWIM8

Gene set: Hypertrophic osteoarthropathy primary or idiopathic
